Organism: Homo sapiens
Source: Orphanet rare diseases and associated genes

Associated genes (1):
- VMA12 (vacuolar ATPase assembly factor VMA12): disease-causing germline mutation(s) (loss of function), PMID:26833330

Disease: TMEM199-CDG
A rare congenital disorder of glycosylation characterized by chronic, non-progressive liver disease, manifesting as mild steatosis with elevated serum transaminases and alkaline phosphatase, hypercholesterolemia, and decreased coagulation factors and ceruloplasmin. Transferrin glycosylation pattern is consistent with a type 2 congenital disorder of glycosylation. Liver biopsy may show mild non-progressive fibrosis. Patients usually remain asymptomatic, although delayed psychomotor development and hypotonia have been reported in single cases.
Identifier: ORPHA:466703
Parent terms: is a Disorder of multiple glycosylation; is a Rare hypercholesterolemia
